SNU489
Homo sapiens, Harmonizome dataset CCLE Cell Line Gene CNV Profiles

cell line derived from central_nervous_system (Cancer Cell Line Encyclopedia)

Set type: cell line
Association: gene-cell line associations by copy number variation of gene across cell lines
Measurement: copy number variation by microarray

High copy number (756):
NRCAM, ARHGEF35, ARHGEF5, ATP6V0E2, ATP6V0E2-AS1, ZNF862, CCL4L2, CCL4L1, CCL3L3, CCL3L1, ARHGEF34P, OR2A7, TYW1, TTC28, PPWD1, CENPK, RGS7BP, SREK1, RNF180, KGD4, SREK1IP1, TRAPPC13, TRIM23, LOC100303749, HTR1A,
SHISAL2B, PIK3R1, SLC30A5, CENPH, CCNB1, CCDC125, TAF9, RAD17, SGTB, DIMT1, LRRC70, CWC27, CDK7, ADAMTS6, CD180, NLN, KIF2A, IPO11, ERBIN, ARRDC3-AS1, ARRDC3, SLF1, MBLAC2, LYSMD3, POLR3G,
MARVELD2, POU5F2, CETN3, FAM81B, MIR3660, MIR2277, RFESD, GPR150, NR2F1, NR2F1-AS1, MIR9-2, MIR4280, CCNH, TMEM161B-DT, RASA1, TMEM161B, SMIM15, TENT2, SNORD138, COX7C, ERCC8, LINC01554, SPATA9, GLRX, RHOBTB3,
CMYA5, ZBED3, SNORA47, CRHBP, AGGF1, ERAP2, ERAP1, CAST, ENC1, ZNF366, ELL2, BDP1, ARSK, RIOK2, LIX1, MIR9-2HG, PRKACG, FXN, TMEM252, LNPEP, PABIR1, SCARNA18, MIR3977, TMEM167A, XRCC4,
JMY, HOMER1, MTX3, THBS4, S100Z, F2R, NCRUPAR, PCSK1, OTP, F2RL2, TBCA, SCAMP1, LHFPL2, MIR4803, ZBED3-AS1, MAP1B, PTCD2, MRPS27, LINC03122, MIR4804, TNPO1, ATP6V1G1, BTF3, FOXD1, NSA2,
GFM2, PMCHL2, KIAA0825, PART1, MCCC2, RGMB-AS1, SKIC3, TSSK1B, MIR583, YTHDC2, MEF2C, RPS23, ACOT12, HAPLN1, VCAN, NBPF22P, WDR41, PDE8B, TMEM268, SERINC5, ZCCHC9, F2RL1, ANKRD34B, FAM151B, ZFYVE16,
LOC644936, CRSP8P, ATG10, MCTP1, TMEM171, PGM5-AS1, MIR5003, BHMT, BHMT2, POLK, POC5, ELOVL7, UTP15, ANKRA2, C5orf24, CAMLG, GCNT4, DDX46, FAM169A, TMEM174, BANCR, MIR204, CATSPER3, RGMB, MIR4461,
TXNDC15, PCBD2, PITX1, SMAD5-AS1, SLC25A48, IL9, LOC340074, TSLP, MACROH2A1, TNFSF8, LOC100289230, CHD1, ADGRV1, ZSWIM6, SEC24A, FAM174A, CFAP95-DT, ATP6AP1L, ACSL6, IL3, CSF2, P4HA2, PTAR1, CFAP95, LOC100505478,
SMC5-DT, RASGRF2, MAMDC2-AS1, DHFR, MTRNR2L2, AP3B1, MIR1289-2, REEP5, EPB41L4A-AS2, DMGDH, KCNN2, FSTL4, ARSB, DEPDC1B, TMED7-TICAM2, TMED7, TICAM2, FEM1C, STARD4, LINC01023, SRP19, CARTPT, FER, LOC389332, ENTREP1,
MINAR2, MAMDC2, TNFSF15, CXCL14, NEUROG1, SLC25A46, ST8SIA4, VTRNA2-1, TGFBI, LINC02900, CEMIP2, TIFAB, DCANP1, LOC100133050, C9orf57, MIR3936HG, MIR3936, PDLIM4, SLC22A4, FNIP1, GDA, RAPGEF6, MSH3, SNORA13, EPB41L4A-AS1,
LECT2, SMC5, ARHGEF28, KLF9, NREP-AS1, NDUFAF2, HSPA4, ANKRD31, FCHO2, EDIL3, UBE2B, CDKL3, HSD17B4, PGM5, MIR3661, DCP2, ADAMTS19, MIR4633, MIR4460, ISOC1, SMAD5, IL4, IL13, CCNI2, SEPTIN8,
KIF3A, SLCO4C1, SKP1, C5orf15, VDAC1, SLCO6A1, CCDC112, PGGT1B, RPSAP9, RFK, PPP2CA, ARB2A, RASEF, NUTM2G, ABHD17B, DTWD2, RFPL4A, SLC22A5, IL5, C9orf85, MIER3, TMEM232, SETD9, GIN1, PPIP5K2,
LYRM7, HINT1, FAM170A, LOC100289673, MAN2A1, CDC42SE2, AFF4, UQCRQ, LEAP2, SOWAHA, GDF9, SHROOM1, EPB41L4A, FBXL21P, C9orf153, ZCCHC10, SPZ1, TGFBR1, STARD4-AS1, ZFAND5, SEC61B, ALG2, NREP, ANP32B, COL15A1,
DDX4, TRPC7, HEXB, MIR874, PJA2, LPA, ISCA1, TUT7, TRPM3, NUDT12, TNFAIP8, JADE2, SLC27A6, SSBP2, IER5L, SEMA6A, SH3GLB2, ZNF462, APC, TCF7, RAD50, MIGA2, CRAT, DOLPP1, PTPA,
SPOCK1, C9orf50, NTMT1, ASB6, HMGCR, BRINP1, TLE4, CHSY3, IRF1, TDRD7, TMOD1, CARINH, PPP3R2, RNF20, LOC286359, MAST4, FOXB2, SNCAIP-AS3, XTBD1, WDR36, CKMT2-AS1, CKMT2, TMEM38B, IL6ST, PAM,
ZNF510, MYOT, GALNT12, NPY6RP, HNRNPA0, ACTBL2, CAMK4, KLHL3, PRRC1, ARL14EPL, UBQLN1, HEMGN, TRMO, TRIM14, NANS, FOXE1, VPS13A-AS1, GCNT1, ATG12, CDO1, IDNK, NCBP1, XPA, PRR16, ALDH1A1,
TMC1, SLC71A3P, PGAP4, DMXL1, LINC00963, PHAX, CTXN3, PSAT1, SAR1B, SPMIP10, LOC441454, TLE1, WHRN, MACIR, PCA3, FTMT, DOLK, C9orf78, TOR1A, TOR1B, FBXL17, FNBP1, NUP188, VPS13A, SRFBP1,
LOC100505841, ZNF474, PPIC, PRDM6, SNCAIP, SNX24, LINC02913, TSTD2, AGTPBP1, CTSV, MIR548AU, GAS2L1P2, GRIN3A, CCDC180, RAB14, C5, C9orf152, WNT8A, PRUNE2, TMEFF1, CAVIN4, GFRA3, FAM53C, FAM13B, IL31RA,
CDC25C, PALM2AKAP2, PKD2L2, LOC440173, LINC02872, LOC100506834, GAS1, LOC494127, ANKS6, TAL2, FKTN, SLC31A2, FKBP15, REEP2, MSANTD3, AMBP, KIF12, NCS1, SLC38A9, ZNF618, RAD23B, LVRN, MAP3K1, PTGES, LOC100272217,
ASS1, NMRK1, TLR4, ESM1, PIP5K1B, GZMA, LMNB1, OSTF1, KLF4, MEGF10, C5orf63, MARCHF3, SMC2, HABP4, BAAT, ZNF189, MRPL50, ALDOB, GPR107, DAPK1, GNA14, LINC00992, PRRX2, ZNF782, LOC100132781,
ANKRD55, CTSL3P, CTSL, GRAMD2B, LOX, ALDH7A1, GPBP1, MIR147A, AKNA, LOC100506100, ZDHHC12, ZER1, LRRC8A, SPOUT1, ENDOG, PHYHD1, TBC1D13, GOLM1, PKN3, SET, SPATA31D5P, SPATA31D1, SPATA31D4, SPATA31D3, SNX2,
CEP120, MIR455, IQGAP2, STOM, GSN, ERP44, STX17, CERT1, CNTRL, SNORA70C, FBXW2, LOC100288842, PSMD5, TXNDC8, TBC1D2, LOC100499484, SUGT1P4-STRA6LP-CCDC180, CUTALP, PHF19, CORO2A, LINC01501, LOC642236, DIRAS2, CDC23, KIF20A,
BRD8, C9orf40, CARNMT1, TEX10, MSANTD3-TMEFF1, ALAD, HDHD3, POLE3, LOC441455, PRXL2C, PRPF4, RNF183, BSPRY, RMI1, HNRNPK, MIR7-1, QNG1, RGS3, C9orf43, TRIM32, ABITRAM, MIR32, ZFP37, SPIN1, CTNNAL1,
ORM2, WDR31, CDC14B, CSNK1G3, CDC26, SLC31A1, OR13C8, GKAP1, ZNF367, FBN2, STX17-AS1, EXOSC2, RAB9BP1, PRDM12, GZMK, DYNC2I2, GPX8, MIR449A, MIR449B, MIR449C, CDC20B, SPTAN1, OR13C4, OR13C3, OR13F1,
PLPPR1, EGR1, FRMD3, PTPN3, LOC392364, CTSLP8, SPATA31E1, MIR4290, GLE1, LOC286370, S1PR3, MIR4289, LOC286238, NXNL2, NAA35, TRAF1, OR1L4, MEGF9, LOC389765, OR1L3, OR1Q1, OR1B1, PTGS1, OCLN, CDK5RAP2,
KYAT1, MTREX, RORB, LOC158434, MRRF, GGTA1P, SLC28A3, OR13D1, LOC286367, OR13C9, NIPSNAP3A, NIPSNAP3B, SLC35D2, MCC, COL27A1, ODF2, HSD17B3, SPATA31C2, NME5, SLC27A4, MIR3153, SECISBP2, CKS2, OR1L1, MIR5687,
RNF138P1, CDK20, SHC3, PLPP1, FSD1L, MCIDAS, CCNO, ACTL7B, ACTL7A, NFIL3, TMEM245, FRRS1L, ELP1, MIR3910-1, MIR3910-2, SLC12A2, IARS1, TXN, OR1J1, OR1J2, OR1N1, OR1L8, OR1N2, OR1J4, CYLC2,
AK1, ST6GALNAC6, MIR4672, FUBP3, LOC100507346, LINC00092, DHX29, UNQ6494, ASTN2-AS1, TRPM6, LPAR1, SLC46A2, LOC100129316, RALGDS, GBGT1, OBP2B, GTF3C5, EPB41L4B, ABO, GFI1B, TSC1, AP3S1, FGF7P6, OR1K1, OR5C1,
AUH, OR1L6, CRB2, MIR601, PIGV, ZDHHC18, LINC00474, LHX6, RBM18, LINC00475, LOC158435, LOC100128076, DAB2IP, RPL12, SNORA65, SPTLC1, CEP78, SURF1, MED22, SNORD36C, RPL7A, STKLD1, REXO4, SURF2, SNORD36A,
SNORD24, SNORD36B, SURF4, ADAMTS13, MUSK, LHX2, GTF3C4, PIP5KL1, GABBR2, ST6GALNAC4, ETF1, SFN, SNORD63, HSPA9, SNORA84, MIR3651, SLC12A2-DT, MIR219B, CERCAM, URM1, MIR219A2, SNORA74A, SNHG4, NOL8, TNC,
GADD45G, FLJ20518, FAM225B, GAPT, FAM225A, NTRK2

Low copy number (363):
AACS, DYNC1H1, CA6, MIR34A, SLC2A5, ENO1, ENO1-AS1, PIK3CD-AS1, SLC2A7, GPR157, PIK3CD, RBP7, LZIC, NMNAT1, UBE4B, CTNNBIP1, TMEM191C, PI4KAP2, LOC1720, SLC45A1, VAMP3, POLE, MIR5188, UBC, DHX37,
LINC00943, LOC100128554, TMEM179, C14orf180, RD3L, ATP5MJ, TRMT61A, CKB, BAG5, ZFYVE21, XRCC3, KLC1, COA8, EIF5, SNORA28, LINC00605, TNFAIP2, MIR4710, VESTAR, INF2, ADSS1, AKT1, SIVA1, ZBTB42, UTS2,
ANKRD9, MIR4309, MOK, CINP, ZNF839, SPSB1, LINC00239, PPP2R5C, LOC440117, LINC00944, LINC00939, IGSF3, TECPR2, RAD54B, MARK3, PPP1R13B-DT, TDRD9, KIF26A, MIR203B, ASPG, MIR203A, CEP170B, AHNAK2, PLD4, PPP1R13B,
EXOC3L4, TMEM201, SPATA45, PER3, SLITRK2, PARK7, ERRFI1, TNFRSF9, WDR20, HSP90AA1, H6PD, DIO3, DIO3OS, MIR1247, NCBP2AS2, NCBP2, LINC02901, TMEM121, TEX22, CDCA4, PACS2, GPR132, MTA1, BTBD6, CRIP1,
TEDC1, CRIP2, OR4F17, CLBA1, AMN, RPL35A, DRC9, LMLN, ANKRD18DP, ANK3, UNC5B, RNF168, UBXN7, SENP5, RCOR1, SMCO1, NRROS, WDR53, CEP19, PIGX, FBXO45, PPP1R2, PCYT1A, DYNLT2B, TM4SF19-DYNLT2B,
TM4SF19, GLI2, PIGZ, TNK2, JAG2, NUDT14, FETUB, TBCCD1, CRYGS, AHSG, LOC253573, SNORA4, ADIPOQ, SNORD2, SNORA81, MIR1248, SNORA63, ADIPOQ-AS1, RFC4, EIF4A2, HRG, BRF1, CDC42BPB, SLC51A, PLEKHH1,
BDH1, FYTTD1, DLG1-AS1, MIR4797, PFKFB3, SCARB1, LINC02393, SST, RTP2, LOC100131635, RTP4, RPL39L, TFRC, MGC2889, ATP13A5, PLAAT1, MIR922, NMRAL2P, OPA1, OPA1-AS1, ZDHHC19, LRCH3, DLG1, PAK2, TRA2B,
LOC220729, CLSTN1, MELTF-AS1, MELTF, BCL6, RTP1, MASP1, TMEM207, GMNC, SNAR-I, LINC00885, RUBCN, DNAJB11, ATP13A3, GP5, ATP13A3-DT, LSG1, HES1, LINC00887, FAM43A, KNG1, LOC647323, DPPA2P3, RERE, TPRG1-AS2,
IGF2BP2, LPP-AS2, FLJ42393, CLDN1, MIR944, CLDN16, CCDC50, CPN2, LRRC15, SPRYD3, CACNA1H, PYDC2, OSTN, DGKG, LOC100507391, APOBEC3A, P3H2, UTS2B, KSR2, ETV5, MB21D2, TRAF3, BCRP2, LARGE1, ACAP2,
TMEM44-AS1, TPRG1, BRI3BP, CMIP, TMEM44, MUC20, ATP13A4, GAREM1, ADARB2, XXYLT1, FGFR1, EMD, APOD, SLC25A33, TRIM64B, CNTNAP5, IL1RAP, MIR554, CGN, ZNF687, PI4KB, RFX5, ELK2AP, TIPE2, TNFAIP8L2-SCNM1,
SEMA6C, VPS72, LYSMD1, SCNM1, TMOD4, PSMD4, PIP5K1A, H3C13, SELENBP1, POGZ, H2AC21, H2AC20, H2BC21, BOLA1, SV2A, MTMR11, OTUD7B, SF3B4, PRPF3, S100A10, RPTN, TCHHL1, S100A11, MUC4, DLG5-AS1,
PLEKHO1, FALEC, MIR4257, ECM1, ADAMTSL4, MCL1, CIART, TARS2, FCGR1A, VDAC2, COMTD1, SAMD8, POLR3A, RPS24, CAMTA1, LINGO4, C1orf54, CELF3, OAZ3, RIIAD1, CTSS, ENSA, GOLPH3L, CTSK, C2CD4D,
LOC100132111, THEM4, THEM5, APH1A, CA14, ANP32E, ANXA9, CDC42SE1, C1orf56, MLLT11, BNIPL, MINDY1, ST6GAL1, GABPB2, TCHH, FLG, TUFT1, RPRD2, SNTG2, DUSP13B, LINC00856, CERS2, MRPL9, PSMB4, MYOZ1,
MRPS16, DNAJC9, OIT3, PLA2G12B, HORMAD1, MIR4676, P4HA1, NUDT13, ECD, FAM149B1, HRNR, CRNN, FLG2, C10orf55, PLAU, VPS45, DUSP29, ZNF503-AS1, PPIF, TTC7B, TDRKH, SETDB1, DNAJC9-AS1, SYNPO2L, MSS51,
USP54, H2BC20P, TP63, DNAJB12, DDIT4, SLC25A21, PRUNE1, AGAP5, MRPS21, CRCT1, LCE5A, NDST2, ZSWIM8-AS1
